# dopamine:sodium symporter activity

Organism: Gallus gallus
Source: Gene Ontology annotations
Aspect: molecular function
Evidence codes: IBA biological aspect of ancestor; IEA electronic annotation

Enables the transfer of a solute or solutes from one side of a membrane to the other according to the reaction: dopamine(out) + Na+(out) + Cl-(out)= dopamine(in) + Na+(in) + Cl-(in).

Genes annotated directly (1):
- SLC6A2 (solute carrier family 6 member 2): enables, IBA; IEA

Identifier: GO:0005330
Synonyms: dopamine transmembrane transporter activity; dopamine:sodium:chloride symporter activity; sodium/dopamine symporter activity
Parent terms: is a monoamine transmembrane transporter activity; is a sodium:chloride symporter activity
